Organism: Sus scrofa
Source: Gene Ontology annotations
Aspect: biological process
Evidence codes: IEA electronic annotation; ISS sequence or structural similarity

Genes annotated directly (2):
- WFDC2 (WAP four-disulfide core domain 2): involved in, ISS
- NFIB (nuclear factor I B): involved in, IEA

GO term: club cell differentiation
The process in which a relatively unspecialized cell acquires specialized features of a club cell. A club cell is an unciliated epithelial cell found in the respiratory and terminal bronchioles.
Identifier: GO:0060486
Synonyms: Clara cell differentiation
Parent terms: is a lung epithelial cell differentiation
